# PD132076

Organism: Homo sapiens
Source: Probes & Drugs

Targets (8):
- ALDH1A1 (aldehyde dehydrogenase 1 family member A1): biochemical pActivity 4.42
- CYP1A2 (cytochrome P450 family 1 subfamily A member 2): biochemical pActivity 7.0
- CYP2C19 (cytochrome P450 family 2 subfamily C member 19): biochemical pActivity 5.9
- CYP2C9 (cytochrome P450 family 2 subfamily C member 9): biochemical pActivity 5.3
- CYP2D6 (cytochrome P450 family 2 subfamily D member 6 (gene/pseudogene)): biochemical pActivity 5.3
- CYP3A4 (cytochrome P450 family 3 subfamily A member 4): biochemical pActivity 4.8
- HTR2C (5-hydroxytryptamine receptor 2C): biochemical pActivity 8.29; cellular pActivity 8.1
- RORC (RAR related orphan receptor C): biochemical pActivity 5.48
